# HP_SKIN_FISSURE

Organism: Homo sapiens
Source: MSigDB 2026.2.Hs, Human Phenotype Ontology

Skin fissure. A clearly-defined and roughly linear cleavage in the skin that usually extends to the dermis. []

Members (14):
- ABCA12 (ATP binding cassette subfamily A member 12)
- ALOX12B (arachidonate 12-lipoxygenase, 12R type)
- ALOXE3 (arachidonate epidermal lipoxygenase 3)
- ASPRV1 (aspartic peptidase retroviral like 1)
- CYP4F22 (cytochrome P450 family 4 subfamily F member 22)
- GJA1 (gap junction protein alpha 1)
- LIPN (lipase family member N)
- MBTPS2 (membrane bound transcription factor peptidase, site 2)
- NIPAL4 (NIPA like domain containing 4)
- PERP (p53 apoptosis effector related to PMP22)
- SDR9C7 (short chain dehydrogenase/reductase family 9C member 7)
- SULT2B1 (sulfotransferase family 2B member 1)
- TGM1 (transglutaminase 1)
- TRPV3 (transient receptor potential cation channel subfamily V member 3)

Exact source: HP:0031057
